Set: Embryonic Skeletal Joint Development (GO:0072498)
Species: Homo sapiens
Database: Enrichr library GO Biological Process 2026
Set type: genes annotated to a Gene Ontology biological process
Resource: http://www.geneontology.org/

Genes (9):
COL2A1 HOXA11 HOXC11 HOXD11 NOG OSR1 OSR2 SLC2A10 WNT9A
